Organism: Dictyostelium discoideum
Source: Gene Ontology annotations
Aspect: molecular function
Evidence codes: IBA biological aspect of ancestor

Genes annotated directly (1):
- atg7 (E1-like enzyme family protein): enables, IBA

GO term: Atg8 activating enzyme activity
Catalysis of the activation of the small ubiquitin-related modifier APG8, through the formation of an ATP-dependent high-energy thiolester bond.
Identifier: GO:0019779
Synonyms: APG7
Parent terms: is a ubiquitin-like modifier activating enzyme activity
